monoamine transmembrane transporter activity
Xenopus tropicalis, Gene Ontology annotations

Enables the transfer of monoamines, organic compounds that contain one amino group that is connected to an aromatic ring by an ethylene group (-CH2-CH2-), from one side of a membrane to the other.

Identifier: GO:0008504
Parent terms: is a active transmembrane transporter activity
Child terms with annotated genes: dopamine:sodium symporter activity (2); norepinephrine:sodium symporter activity (1); serotonin:sodium:chloride symporter activity (10)
Aspect: molecular function
Evidence codes: IEA electronic annotation

Genes annotated directly (1):
- slc6a2 (solute carrier family 6 member 2): enables, IEA

Further genes annotated to more specific terms (11):
slc6a4 slc18a1.3 slc18a2 slc18a1 slc18a1.8 LOC101732756 lyl1 slc6a3 slc18a1.4 slc18a1.7 slc18a1.5
